# bicuculline

Organism: Homo sapiens
Source: DSigDB
Evidence: ChEMBL activity

Targets (1):
- GABRA1 (gamma-aminobutyric acid type A receptor subunit alpha1)
